ethoxyquin
Homo sapiens, DSigDB

Evidence: PubChem bioassay activity

Targets (16):
- TDP1 (tyrosyl-DNA phosphodiesterase 1): Potency 13.3359 uM
- NFE2L2 (NFE2 like bZIP transcription factor 2): Potency 27.306 uM; Potency 61.1306 uM
- HSPB1 (heat shock protein family B (small) member 1)
- AHR (aryl hydrocarbon receptor): AhR Potency (uM) 10.2626 uM; AhR Potency (uM) 30.4821 uM
- PPARG (peroxisome proliferator activated receptor gamma): Ratio Potency (uM) 17.5925 uM; Potency 21.3138 uM; Ratio Potency (uM) 28.613 uM
- VDR (vitamin D receptor): Potency 44.6684 uM
- CYP2C9 (cytochrome P450 family 2 subfamily C member 9): Potency 1.9953 uM
- CYP1A2 (cytochrome P450 family 1 subfamily A member 2)
- HIF1A (hypoxia inducible factor 1 subunit alpha): Potency 1.2589 uM
- TDP2 (tyrosyl-DNA phosphodiesterase 2)
- CYP2C19 (cytochrome P450 family 2 subfamily C member 19): Potency 0.0501 uM
- BAZ2B (bromodomain adjacent to zinc finger domain 2B): Potency 50.1187 uM
- CYP3A4 (cytochrome P450 family 3 subfamily A member 4): Potency 15.8489 uM
- CYP2D6 (cytochrome P450 family 2 subfamily D member 6 (gene/pseudogene)): Potency 2.5119 uM
- ALOX15 (arachidonate 15-lipoxygenase): Potency 25.1189 uM
- EHMT2 (euchromatic histone lysine methyltransferase 2): Potency 8.9125 uM
